Organism: Drosophila melanogaster
Source: FlyEnrichr library GO Biological Process 2018
Set type: genes annotated to a Gene Ontology biological process

Genes (64):
- Spn28B (Serpin 28B)
- Spn28Da (Serpin 28Da)
- tut (tumorous testis)
- eIF4EHP (eukaryotic translation initiation factor 4E homologous protein)
- Not1 (Not1)
- Spn42Dd (Serpin 42Dd)
- 312
- Not3 (CCR4-NOT transcription complex subunit 3)
- Spn28Dc (Serpin 28Dc)
- casp (caspar)
- Spn43Aa (Serpin 43Aa)
- Fmr1 (Fragile X messenger ribonucleoprotein 1)
- fs(1)K10 (female sterile (1) K10)
- bin3 (bicoid-interacting protein 3)
- Spn28F (Serpin 28F)
- Spn88Eb (Serpin 88Eb)
- nanos (nanos)
- Sfp23F (Seminal fluid protein 23F)
- kra (krasavietz)
- Not11 (CCR4-NOT transcription complex subunit 11)
- faf (fat facets)
- bcd (bicoid)
- Not10 (CCR4-NOT transcription complex subunit 10)
- hh (hedgehog)
- twin (twin)
- Spn42De (Serpin 42De)
- Spn38F (Serpin 38F)
- Rcd-1 (Required for cell differentiation 1)
- Unr (Upstream of N-ras)
- mRpL13 (mitochondrial ribosomal protein L13)
- msi (musashi)
- Pop2 (Pop2)
- Rbfox1 (RNA-binding Fox protein 1)
- Rcd-1r (Rcd-1 related)
- cup (cup)
- bru2 (bruno 2)
- Sxl (Sex lethal)
- Acp62F (Accessory gland protein 62F)
- smg (smaug)
- RpL13A (Ribosomal protein L13A)
- tra (transformer)
- Spn42Db (Serpin 42Db)
- Spn27A (Serpin 27A)
- Pos (Poseidon)
- Rga (Regena)
- eIF4E6 (eukaryotic translation initiation factor 4E6)
- bgcn (benign gonial cell neoplasm)
- Rich (RIC1 homolog)
- Spn42Dc (Serpin 42Dc)
- bam (bag of marbles)
- orb2 (orb2)
- pum (pumilio)
- Spn77Ba (Serpin 77Ba)
- Spn88Ea (Serpin 88Ea)
- sqd (squid)
- bru3 (bruno 3)
- Paip2 (polyA-binding protein interacting protein 2)
- bru1 (bruno 1)
- CG13928 (uncharacterized protein)
- CG15262 (uncharacterized protein)
- Spn55B (Serpin 55B)
- AGO1 (Argonaute-1)
- Sfp24Ba (Seminal fluid protein 24Ba)
- brat (brain tumor)

Set: negative regulation of cellular protein metabolic process (GO:0032269)
